TP53I11 (Homo sapiens): relations recorded in MSigDB transcription factor motif sets

TP53I11 has its expression controlled by EGR2; EGR3; EGR4; MAZ; POU2F1; SP1.